Organism: Bos taurus
Source: Gene Ontology annotations
Aspect: biological process
Evidence codes: IEA electronic annotation

Genes annotated directly (3):
- C5H12orf57 (chromosome 5 C12orf57 homolog): involved in, IEA
- CAV3 (caveolin 3): involved in, IEA
- SLC8A3 (solute carrier family 8 member A3): involved in, IEA

Further genes annotated to more specific terms (7):
KCNJ2, LOC783879, SCN4A, STRIT1, MYH7, ACTN3, KBTBD13

GO term: regulation of skeletal muscle contraction
Any process that modulates the frequency, rate or extent of skeletal muscle contraction.
Identifier: GO:0014819
Parent terms: is a regulation of striated muscle contraction
Regulates: regulates skeletal muscle contraction
Child terms with annotated genes: regulation of skeletal muscle contraction by calcium ion signaling (1); regulation of twitch skeletal muscle contraction (3); regulation of skeletal muscle contraction via regulation of action potential (1); regulation of skeletal muscle contraction by chemo-mechanical energy conversion (3); regulation of skeletal muscle contraction by action potential (1)
